Dentici-Novelli neurodevelopmental syndrome
Homo sapiens, GenCC gene-disease validity submissions

Identifier: MONDO:0859251

Genes (1):
- ZNF526 (zinc finger protein 526): moderate (autosomal recessive, Ambry Genetics); strong (autosomal recessive, Labcorp Genetics (formerly Invitae)) PMID:21937992 PMID:25558065; limited (autosomal recessive, G2P) PMID:21937992; strong (autosomal recessive, PanelApp Australia) PMID:21937992 PMID:25558065
